Organism: Rattus norvegicus
Source: miEAA, miRWalk GO mature

microRNAs (4):
- rno-let-7d-5p
- rno-miR-376b-5p
- rno-miR-124-3p
- rno-miR-134-5p

microRNA set: GO0007412 axon target recognition
